Organism: Caenorhabditis elegans
Source: WormEnrichr library Coexpression Predicted GO Biological Process 2018
Set type: genes predicted for the term from their co-expression with genes already linked to it

Genes (153):
ari-1.4, xpf-1, gtf-2H4, orc-1, inx-22, C16A11.2, dna-2, cec-7, Y57A10A.31, apc-17, fbf-2, mut-7, smc-4, prg-1, zipt-7.1, tbc-2, nmy-2, drp-1, chl-1, daz-1, rga-3, parn-1, npp-6, snpc-1.2, lem-4,
met-2, dog-1, zyg-9, rnp-8, rrf-3, R02D3.8, lex-1, smg-9, F52C6.3, tim-1, top-3B, coh-3, htp-3, ani-3, com-1, such-1, cin-4, puf-8, kca-1, msh-6, cec-10, ego-1, hcp-4, mre-11, pole-1,
him-6, spd-5, cpb-3, Y48B6A.13, sra-14, gpa-16, zwl-1, smgl-2, syp-1, exo-3, npp-3, plk-2, aap-1, ipla-3, asfl-1, cku-70, ima-2, disl-2, hop-1, nos-1, samp-1, dxbp-1, rtel-1, mut-14, F25G6.9,
cpar-1, immt-2, wee-1.3, icp-1, mxl-2, smg-8, rnf-113, top-3A, polh-1, npp-9, mat-3, npp-10, mel-28, npp-15, ect-2, hmg-12, F29A7.6, wbp-11, taf-6.1, F26F2.7, T09F3.5, sep-1, ced-3, F35H10.5, fbf-1,
egg-5, spd-1, rad-51, C17G10.1, tac-1, apc-1, agt-1, msh-2, pfs-2, hrde-1, hcp-1, ints-2, npp-21, F22G12.4, npp-16, hira-1, cye-1, clk-2, coh-4, K07E8.7, fem-3, rod-1, eri-3, tdpt-1, egg-4,
wrn-1, gla-3, cyn-9, R05H5.4, klp-19, enu-3.5, polq-1, Y49F6B.9, wago-4, M04F3.5, him-3, rde-4, ntl-2.2, mcm-10, pold-1, sun-1, rsp-5, acl-3, npp-14, xpb-1, gld-3, ife-5, pbs-1, K12D12.5, glp-1,
Y48E1C.2, hda-10, imb-3

Gene list: phosphorylation of RNA polymerase II C-terminal domain (GO:0070816)
